GO term: lipoprotein particle binding
Species: Gallus gallus
Database: Gene Ontology annotations
Description: Binding to a lipoprotein particle. A lipoprotein particle, also known as a lipoprotein, is a clathrate complex consisting of a lipid enwrapped in a protein host without covalent binding in such a way that the complex has a hydrophilic outer surface consisting of all the protein and the polar ends of any phospholipids.
Identifier: GO:0071813
Synonyms: plasma lipoprotein particle binding
Parent terms: is a protein-lipid complex binding
Child terms with annotated genes: high-density lipoprotein particle binding (5); low-density lipoprotein particle binding (10); very-low-density lipoprotein particle binding (3)
Aspect: molecular function
Evidence codes: IEA electronic annotation; ISS sequence or structural similarity

Genes annotated directly (3):
- APOA1 (apolipoprotein AI): enables, IEA
- CD36 (CD36 molecule): enables, IEA
- LPL (lipoprotein lipase): enables, ISS; IEA

Further genes annotated to more specific terms (11):
- COLEC12 (collectin subfamily member 12)
- HSPD1 (heat shock protein family D (Hsp60) member 1)
- IHH (indian hedgehog)
- PCSK9 (proprotein convertase subtilisin/kexin type 9)
- PLTP (phospholipid transfer protein)
- SCARB1 (scavenger receptor class B member 1)
- SCARF1 (scavenger receptor class F member 1)
- SORL1 (sortilin related receptor 1)
- STAB1 (stabilin 1)
- STAB2 (stabilin 2)
- THBS1 (thrombospondin 1)
